Organism: Mus musculus
Source: Gene Ontology annotations
Aspect: biological process
Evidence codes: IBA biological aspect of ancestor; IDA direct assay; IEA electronic annotation; IMP mutant phenotype; ISO sequence orthology; ISS sequence or structural similarity

Genes annotated directly (34):
- Brcc3 (BRCA1/BRCA2-containing complex, subunit 3): involved in, IDA PMID:23246432; IEA; ISO
- Stmp1 (short transmembrane mitochondrial protein 1): involved in, IMP PMID:31836654
- Adcy7 (adenylate cyclase 7): involved in, IDA PMID:40419769
- Tlr4 (toll-like receptor 4): involved in, IDA PMID:23812099
- Usp50 (ubiquitin specific peptidase 50): acts upstream of or within, IMP (occurs in bone marrow macrophage) PMID:28094437; ISO (occurs in macrophage) PMID:28094437 | involved in, IBA; IEA
- P2rx7 (purinergic receptor P2X, ligand-gated ion channel, 7): involved in, IMP PMID:29958799
- Or6a2 (olfactory receptor family 6 subfamily A member 2): involved in, IDA PMID:35025664; IEA; ISO
- Casp4 (caspase 4, apoptosis-related cysteine peptidase): involved in, IDA PMID:26173909
- Tlr6 (toll-like receptor 6): involved in, IDA PMID:23812099
- Gnas (GNAS complex locus): involved in, ISO
- Mavs (mitochondrial antiviral signaling protein): involved in, IDA PMID:23582325; IEA; ISO
- Casp1 (caspase 1): involved in, ISO
- Prkd1 (protein kinase D1): involved in, IDA PMID:28716882
- Lats1 (large tumor suppressor): acts upstream of or within, ISO | involved in, IDA PMID:39173637; IEA; ISO
- Marchf5 (membrane associated ring-CH-type finger 5): acts upstream of or within, ISO | involved in, IEA; ISO
- Zdhhc1 (zinc finger, DHHC domain containing 1): acts upstream of or within, ISO | involved in, IDA PMID:39173637; ISO
- Ddx3x (DEAD box helicase 3, X-linked): involved in, IDA PMID:31511697
- Dhx33 (DEAH-box helicase 33): involved in, ISS; IEA; ISO
- Kcnk6 (potassium inwardly-rectifying channel, subfamily K, member 6): involved in, IMP PMID:29958799
- Mark4 (MAP/microtubule affinity regulating kinase 4): involved in, IDA PMID:28656979; IEA; ISO
- Myd88 (myeloid differentiation primary response gene 88): involved in, ISS; IEA; ISO
- Ppp2ca (protein phosphatase 2 (formerly 2A), catalytic subunit, alpha isoform): involved in, IMP PMID:28465465
- Btk (Bruton agammaglobulinemia tyrosine kinase): involved in, IDA PMID:34554188; IEA; ISO
- Lats2 (large tumor suppressor 2): involved in, IDA PMID:39173637; IEA; ISO
- Ptpn22 (protein tyrosine phosphatase, non-receptor type 22 (lymphoid)): involved in, IDA PMID:27043286; ISO
- Atat1 (alpha tubulin acetyltransferase 1): acts upstream of or within, IMP (occurs in macrophage; positively regulates NLRP3 inflammasome complex assembly) PMID:23502856
- Nek7 (NIMA (never in mitosis gene a)-related expressed kinase 7): involved in, IDA (occurs in macrophage) PMID:26642356; IMP PMID:26814970; IBA; IEA; 1 more
- Brcc3dc (BRCA1/BRCA2-containing complex, subunit 3, domain containing): involved in, IEA; ISO
- Gbp5 (guanylate binding protein 5): involved in, ISS; IEA; ISO
- Zdhhc5 (zinc finger, DHHC domain containing 5): acts upstream of or within, ISO | involved in, IEA; ISO
- Cd36 (CD36 molecule): involved in, IDA PMID:23812099
- Mapk8 (mitogen-activated protein kinase 8): involved in, IDA PMID:28943315; ISO
- Tlr9 (toll-like receptor 9): involved in, IDA PMID:40419769
- Casr (calcium-sensing receptor): involved in, IDA PMID:23143333; IEA; ISO

Genes annotated directly: acts upstream of or within, ISO (6):
Nlrp3 Plcg2 Nek9 Csnk1a1 Abhd17a Trim65

GO term: positive regulation of NLRP3 inflammasome complex assembly
Any process that activates or increases the frequency, rate or extent of NLRP3 inflammasome complex assembly.
Identifier: GO:1900227
Synonyms: activation of NALP3 inflammasome complex assembly; positive regulation of NALP3 inflammasome complex assembly; up regulation of NALP3 inflammasome complex assembly; up regulation of NLRP3 inflammasome complex assembly; up-regulation of NALP3 inflammasome complex assembly; up-regulation of NLRP3 inflammasome complex assembly
Parent terms: is a positive regulation of protein-containing complex assembly; is a regulation of NLRP3 inflammasome complex assembly; part of positive regulation of inflammasome-mediated signaling pathway
Regulates: positively regulates NLRP3 inflammasome complex assembly
